Organism: Mus musculus
Source: Mouse Genome Informatics, Mammalian Phenotype annotations of single-gene genotypes

Genes whose perturbation gives this phenotype (30):
- Odad2 (outer dynein arm docking complex subunit 2): Odad2<b2b643Clo>/Odad2<b2b643Clo> PMID:23849778; Odad2<b2b227.1Clo>/Odad2<b2b227.1Clo>
- Dctn5 (dynactin 5): Dctn5<b2b315Clo>/Dctn5<b2b315Clo>
- Ccdc39 (coiled-coil domain containing 39): Ccdc39<prh>/Ccdc39<prh> PMID:29317443; Ccdc39<b2b1304Clo>/Ccdc39<b2b1304Clo>; Ccdc39<b2b1735Clo>/Ccdc39<b2b1735Clo>
- Nek8 (NIMA (never in mitosis gene a)-related expressed kinase 8): Nek8<tm1Bei>/Nek8<tm1Bei> PMID:23274954
- b2b2059Clo: b2b2059Clo/b2b2059Clo
- Bicc1 (BicC family RNA binding protein 1): Bicc1<b2b222Clo>/Bicc1<b2b222Clo>
- Pskh1 (protein serine kinase H1): Pskh1<b2b1230Clo>/Pskh1<b2b1230Clo>
- Daw1 (dynein assembly factor with WDR repeat domains 1): Daw1<b2b1116Clo>/Daw1<b2b1116Clo>
- b2b1456Clo: b2b1456Clo/b2b1456Clo
- Odad3 (outer dynein arm docking complex subunit 3): Odad3<b2b1885Clo>/Odad3<b2b1885Clo>; Odad3<tm1b(EUCOMM)Hmgu>/Odad3<tm1b(EUCOMM)Hmgu> PMID:31383820
- Enkur (enkurin, TRPC channel interacting protein): Enkur<tm1Hmf>/Enkur<tm1Hmf> PMID:29257953
- Dnaaf3 (dynein, axonemal assembly factor 3): Dnaaf3<b2b1739Clo>/Dnaaf3<b2b1739Clo>
- b2b1929Clo: b2b1929Clo/b2b1929Clo
- b2b2350Clo: b2b2350Clo/b2b2350Clo
- Cfap45 (cilia and flagella associated protein 45): Cfap45<em1Hmd>/Cfap45<em1Hmd> PMID:33139725
- b2b1519Clo: b2b1519Clo/b2b1519Clo
- Foxj1 (forkhead box J1): Foxj1<tm1Bph>/Foxj1<tm1Bph> PMID:9739041; Foxj1<b2b774Clo>/Foxj1<b2b774Clo>
- Drc1 (dynein regulatory complex subunit 1): Drc1<b2b1654Clo>/Drc1<b2b1654Clo>; Drc1<b2b2237Clo>/Drc1<b2b2237Clo>
- Ap1b1 (adaptor protein complex AP-1, beta 1 subunit): Ap1b1<b2b1660Clo>/Ap1b1<b2b1660Clo>
- Dnaaf4 (dynein axonemal assembly factor 4): Dnaaf4<b2b811.1Clo>/Dnaaf4<b2b811.1Clo> PMID:23872636; Dnaaf4<tm1.2Jjlo>/Dnaaf4<tm1.2Jjlo> PMID:23872636; b2b811Clo/b2b811Clo
- Ciroz (ciliated left-right organizer protein containing ZP-N domains): Ciroz<b2b1167Clo>/Ciroz<b2b1167Clo>
- Pierce1 (piercer of microtubule wall 1): Pierce1<tm2b(EUCOMM)Wtsi>/Pierce1<tm2b(EUCOMM)Wtsi>; Pierce1<Gt(OST3440)Lex>/Pierce1<Gt(OST3440)Lex> PMID:27305836
- Cfap53 (cilia and flagella associated protein 53): Cfap53<em1(IMPC)Wtsi>/Cfap53<em1(IMPC)Wtsi>; Cfap53<em1Cya>/Cfap53<em1Cya> PMID:34124066
- Dnai1 (dynein axonemal intermediate chain 1): Dnai1<b2b284Clo>/Dnai1<b2b284Clo> PMID:24306492; Dnai1<b2b1526Clo>/Dnai1<b2b1526Clo>
- b2b1436Clo: b2b1436Clo/b2b1436Clo
- b2b227Clo: b2b227Clo/b2b227Clo
- Dnah11 (dynein, axonemal, heavy chain 11): Dnah11<b2b598Clo>/Dnah11<b2b598Clo>; Dnah11<b2b1279Clo>/Dnah11<b2b1279Clo>; Dnah11<b2b1203Clo>/Dnah11<b2b1203Clo>; 2 more
- Dnah5 (dynein, axonemal, heavy chain 5): Dnah5<b2b016Clo>/Dnah5<b2b016Clo>; Dnah5<b2b002Clo>/Dnah5<b2b002Clo>; Dnah5<b2b601Clo>/Dnah5<b2b601Clo>; 8 more
- Dnai2 (dynein axonemal intermediate chain 2): Dnai2<b2b3405Clo>/Dnai2<b2b3405Clo>
- Dnaaf2 (dynein, axonemal assembly factor 2): Dnaaf2<tm1.1Mkis>/Dnaaf2<tm1.1Mkis> PMID:23525783

Phenotype: situs inversus totalis
the complete right to left reversal (transposition) of the thoracic and abdominal organs, including the heart (dextrocardia)
Identifier: MP:0011252
Synonyms: situs inversus with dextrocardia
Parent terms: is a situs inversus
